# WAY-627547

Organism: Homo sapiens
Source: Probes & Drugs

Targets (6):
- PTPN11 (protein tyrosine phosphatase non-receptor type 11): biochemical pActivity 4.75
- LMNA (lamin A/C): biochemical pActivity 5.3
- RORC (RAR related orphan receptor C): biochemical pActivity 6.85
- FTL (ferritin light chain): biochemical pActivity 4.6
- GAA (alpha glucosidase): biochemical pActivity 4.7
- MAPT (microtubule associated protein tau): biochemical pActivity 4.4
